# thyroid dyshormonogenesis 5

Organism: Rattus norvegicus
Source: Rat Genome Database disease ontology annotations
Evidence codes: ISO sequence orthology

A familial thyroid dyshormonogenesis that has material basis in homozygous or compound heterozygous mutation in DUOXA2 on chromosome 15q21.1.

Genes annotated directly (1):
- Duoxa2 (dual oxidase maturation factor 2): ISO from CTD; ISO from OMIM; ISO from ClinVar PMID:18042646

Identifier: DOID:0112184
Synonyms: congenital hypothyroidism due to dyshormonogenesis, 5; DUOXA2-related condition; genetic defect in thyroid hormonogenesis 5; TDH5; THYROGLOBULIN SYNTHESIS DEFECT
Parent terms: is a autosomal recessive disease; is a familial thyroid dyshormonogenesis
